Organism: Homo sapiens
Source: Human Protein Atlas

Genes (103):
- ABCA1 (ATP binding cassette subfamily A member 1)
- ABCA10 (ATP binding cassette subfamily A member 10)
- ABCA12 (ATP binding cassette subfamily A member 12)
- ABCA2 (ATP binding cassette subfamily A member 2)
- ABCA3 (ATP binding cassette subfamily A member 3)
- ABCA4 (ATP binding cassette subfamily A member 4)
- ABCA5 (ATP binding cassette subfamily A member 5)
- ABCA6 (ATP binding cassette subfamily A member 6)
- ABCA7 (ATP binding cassette subfamily A member 7)
- ABCA8 (ATP binding cassette subfamily A member 8)
- ABCA9 (ATP binding cassette subfamily A member 9)
- ABCB1 (ATP binding cassette subfamily B member 1)
- ABCB10 (ATP binding cassette subfamily B member 10)
- ABCB11 (ATP binding cassette subfamily B member 11)
- ABCB4 (ATP binding cassette subfamily B member 4)
- ABCB5 (ATP binding cassette subfamily B member 5)
- ABCB6 (ATP binding cassette subfamily B member 6 (LAN blood group))
- ABCB9 (ATP binding cassette subfamily B member 9)
- ABCC1 (ATP binding cassette subfamily C member 1 (ABCC1 blood group))
- ABCC10 (ATP binding cassette subfamily C member 10)
- ABCC11 (ATP binding cassette subfamily C member 11)
- ABCC2 (ATP binding cassette subfamily C member 2)
- ABCC3 (ATP binding cassette subfamily C member 3)
- ABCC4 (ATP binding cassette subfamily C member 4 (PEL blood group))
- ABCC5 (ATP binding cassette subfamily C member 5)
- ABCC6 (ATP binding cassette subfamily C member 6)
- ABCD1 (ATP binding cassette subfamily D member 1)
- ABCD2 (ATP binding cassette subfamily D member 2)
- ABCD3 (ATP binding cassette subfamily D member 3)
- ABCD4 (ATP binding cassette subfamily D member 4)
- ABCG1 (ATP binding cassette subfamily G member 1)
- ABCG2 (ATP binding cassette subfamily G member 2 (JR blood group))
- ABCG4 (ATP binding cassette subfamily G member 4)
- ABCG5 (ATP binding cassette subfamily G member 5)
- ABCG8 (ATP binding cassette subfamily G member 8)
- ATAD1 (ATPase family AAA domain containing 1)
- ATP10A (ATPase phospholipid transporting 10A (putative))
- ATP10B (ATPase phospholipid transporting 10B (putative))
- ATP10D (ATPase phospholipid transporting 10D (putative))
- ATP11A (ATPase phospholipid transporting 11A)
- ATP11B (ATPase phospholipid transporting 11B (putative))
- ATP11C (ATPase phospholipid transporting 11C (ATP11C blood group))
- ATP12A (ATPase H+/K+ transporting non-gastric alpha2 subunit)
- ATP13A1 (ATPase 13A1)
- ATP13A2 (ATPase cation transporting 13A2)
- ATP13A3 (ATPase 13A3)
- ATP13A4 (ATPase 13A4)
- ATP13A5 (ATPase 13A5)
- ATP1A1 (ATPase Na+/K+ transporting subunit alpha 1)
- ATP1A2 (ATPase Na+/K+ transporting subunit alpha 2)
- ATP1A3 (ATPase Na+/K+ transporting subunit alpha 3)
- ATP1A4 (ATPase Na+/K+ transporting subunit alpha 4)
- ATP2A1 (ATPase sarcoplasmic/endoplasmic reticulum Ca2+ transporting 1)
- ATP2A2 (ATPase sarcoplasmic/endoplasmic reticulum Ca2+ transporting 2)
- ATP2A3 (ATPase sarcoplasmic/endoplasmic reticulum Ca2+ transporting 3)
- ATP2B1 (ATPase plasma membrane Ca2+ transporting 1)
- ATP2B2 (ATPase plasma membrane Ca2+ transporting 2)
- ATP2B3 (ATPase plasma membrane Ca2+ transporting 3)
- ATP2B4 (ATPase plasma membrane Ca2+ transporting 4)
- ATP2C1 (ATPase secretory pathway Ca2+ transporting 1)
- ATP2C2 (ATPase secretory pathway Ca2+ transporting 2)
- ATP4A (ATPase H+/K+ transporting subunit alpha)
- ATP5F1A (ATP synthase F1 subunit alpha)
- ATP5F1B (ATP synthase F1 subunit beta)
- ATP6V1A (ATPase H+ transporting V1 subunit A)
- ATP7A (ATPase copper transporting alpha)
- ATP7B (ATPase copper transporting beta)
- ATP8A1 (ATPase phospholipid transporting 8A1)
- ATP8A2 (ATPase phospholipid transporting 8A2)
- ATP8B1 (ATPase phospholipid transporting 8B1)
- ATP8B2 (ATPase phospholipid transporting 8B2)
- ATP8B3 (ATPase phospholipid transporting 8B3)
- ATP8B4 (ATPase phospholipid transporting 8B4 (putative))
- ATP9A (ATPase phospholipid transporting 9A)
- ATP9B (ATPase phospholipid transporting 9B)
- CYB561 (cytochrome b561)
- CYB561A3 (cytochrome b561 family member A3)
- CYB561D1 (cytochrome b561 family member D1)
- CYB561D2 (cytochrome b561 family member D2)
- CYBRD1 (cytochrome b reductase 1)
- CYC1 (cytochrome c1)
- MT-CO1 (mitochondrially encoded cytochrome c oxidase I)
- MT-CO2 (mitochondrially encoded cytochrome c oxidase II)
- MT-CO3 (mitochondrially encoded cytochrome c oxidase III)
- MT-ND1 (mitochondrially encoded NADH dehydrogenase 1)
- MT-ND2 (mitochondrially encoded NADH dehydrogenase 2)
- MT-ND3 (mitochondrially encoded NADH dehydrogenase 3)
- MT-ND4 (mitochondrially encoded NADH dehydrogenase 4)
- MT-ND4L (mitochondrially encoded NADH 4L dehydrogenase)
- MT-ND5 (mitochondrially encoded NADH dehydrogenase 5)
- MT-ND6 (mitochondrially encoded NADH dehydrogenase 6)
- NDUFS1 (NADH:ubiquinone oxidoreductase core subunit S1)
- NDUFS2 (NADH:ubiquinone oxidoreductase core subunit S2)
- NDUFS3 (NADH:ubiquinone oxidoreductase core subunit S3)
- NDUFS7 (NADH:ubiquinone oxidoreductase core subunit S7)
- NDUFS8 (NADH:ubiquinone oxidoreductase core subunit S8)
- NDUFV1 (NADH:ubiquinone oxidoreductase core subunit V1)
- NDUFV2 (NADH:ubiquinone oxidoreductase core subunit V2)
- NNT (nicotinamide nucleotide transhydrogenase)
- RALBP1 (ralA binding protein 1)
- TAP1 (transporter 1, ATP binding cassette subfamily B member)
- TAP2 (transporter 2, ATP binding cassette subfamily B member)
- UQCRFS1 (ubiquinol-cytochrome c reductase, Rieske iron-sulfur polypeptide 1)

Gene class: Translocase
